# positive regulation of protein K48-linked ubiquitination

Organism: Macaca mulatta
Source: Gene Ontology annotations
Aspect: biological process
Evidence codes: IEA electronic annotation

Any process that activates or increases the frequency, rate or extent of protein K48-linked ubiquitination.

Genes annotated directly (2):
- GABARAP (GABA type A receptor-associated protein): involved in, IEA
- BIRC2 (baculoviral IAP repeat containing 2): involved in, IEA

Identifier: GO:1902524
Synonyms: positive regulation of protein K48-linked polyubiquitination; up regulation of protein K48-linked polyubiquitination; up regulation of protein K48-linked ubiquitination; up-regulation of protein K48-linked polyubiquitination; up-regulation of protein K48-linked ubiquitination; upregulation of protein K48-linked polyubiquitination
Parent terms: is a regulation of protein K48-linked ubiquitination; is a positive regulation of protein polyubiquitination
Regulates: positively regulates protein K48-linked ubiquitination
